Gene list: PMC1762322-pone.0000032.s012.xls-Table S9 Cross-Study comparison-Table S9 Common Genes Between Our Study Stroma Up Genes And DTF Genes West Et Al 2005
Species: Homo sapiens
Database: Enrichr library Rummagene signatures
Study: PMC1762322
Set type: gene sets mined from supplementary tables of open-access papers
Resource: https://rummagene.com/

Labelled up (32):
- MFAP2 (microfibril associated protein 2)
- PLXNA2 (plexin A2)
- SEPTIN11 (septin 11)
- BGN (biglycan)
- COL3A1 (collagen type III alpha 1 chain)
- CTSC (cathepsin C)
- DAB2 (DAB adaptor protein 2)
- MYH9 (myosin heavy chain 9)
- GOLM1 (golgi membrane protein 1)
- COL1A2 (collagen type I alpha 2 chain)
- HSP90B1 (heat shock protein 90 beta family member 1)
- LAPTM5 (lysosomal protein transmembrane 5)
- MT2A (metallothionein 2A)
- MMP2 (matrix metallopeptidase 2)
- TACC3 (transforming acidic coiled-coil containing protein 3)
- DYNLT1 (dynein light chain Tctex-type 1)
- ANXA1 (annexin A1)
- SLC40A1 (solute carrier family 40 member 1)
- PLIN2 (perilipin 2)
- CD276 (CD276 molecule)
- RNF144A (ring finger protein 144A)
- SKA1 (spindle and kinetochore associated complex subunit 1)
- HSP90B2P (heat shock protein 90 beta family member 2, pseudogene)
- SOCS3 (suppressor of cytokine signaling 3)
- PRDX4 (peroxiredoxin 4)
- SERPINF1 (serpin family F member 1)
- SMC4 (structural maintenance of chromosomes 4)
- MT1X (metallothionein 1X)
- TMSB10 (thymosin beta 10)
- BIRC5 (baculoviral IAP repeat containing 5)
- VMP1 (vacuole membrane protein 1)
- DBF4 (DBF4-CDC7 kinase regulatory subunit)
